# CPX

Organism: Homo sapiens
Source: Probes & Drugs

Targets (8):
- ADORA1 (adenosine A1 receptor): biochemical pActivity 7.15; cellular pActivity 5.8
- ADORA2A (adenosine A2a receptor): biochemical pActivity 5.35; cellular pActivity 5.27
- ADORA2B (adenosine A2b receptor): biochemical pActivity 5.35; cellular pActivity 5.27
- ADORA3 (adenosine A3 receptor): biochemical pActivity 6.29
- PDE4A (phosphodiesterase 4A): biochemical pActivity 4.58
- PDE4B (phosphodiesterase 4B): biochemical pActivity 4.58
- PDE4C (phosphodiesterase 4C): biochemical pActivity 4.58
- PDE4D (phosphodiesterase 4D): biochemical pActivity 4.58
